# TBX2 (T-box transcription factor 2) (part 2 of 2)

Organism: Homo sapiens
Source: TFLink, small- and large-scale evidence

Targets, continued:
UTS2B, RBM45, RSBN1L, RFTN1, TTC1, RAB11B, TENT5B, ADAMTS17, PPP2R5A, FAN1, ZNF354C, FADS3, BAG1, MYNN, CHTF8, CSTPP1, KLHL17, FZD2, ANKRD18B, AP2S1, TTLL7, TRAJ23, RARS1, BSG, FAM107B,
TSHZ2, CINP, RAPGEF2, UVRAG, FMN1, PDE3A, NEDD8, SLC25A13, NUDT3, JUND, BOD1, FXR2, CHST15, ABCA3, BPTF, CDK5RAP3, RANBP3, TDRD7, PEDS1, EPRS1, USO1, IMPACT, CDK18, SLC12A3, NEURL4,
SCAMP2, TRIM55, UBE2Z, NMRAL1, EVA1A, HIBADH, BNIP1, DNPEP, DHX9, STK3, OXCT1, SRGAP2, RELA, CLDN5, COL5A1, ALKBH2, MIX23, AIP, SYNRG, PIWIL4, ZNF75D, NENF, ZYX, ZNF317, TMEM219,
RNH1, CDKN2A, UBASH3B, PARP2, SLC4A1AP, LRATD2, ANO6, USP32, LNPEP, KCTD12, DNAL1, MAPKAP1, ADCY1, HHAT, PNPLA8, ZCCHC8, TTC21B, RAB3D, CLEC16A, RNF8, CYGB, MYBBP1A, TENT4A, KDM1B, STIM2,
RAB3C, PLB1, SET, DRC10, EPHB3, MGAT5B, TBC1D4, OPA3, NBPF9, CEPT1, JAG1, ERLIN1, AGFG1, TIMM50, CHGA, ZNF830, CLIC4, ISL1, FAM133B, ANKRD6, POLR2G, RIBC2, MAFK, NDC1, LINC02693,
ORAI1, MXD4, ENTPD5, PARP6, MTHFS, PLK3, OAZ3, SCML4, TBX6, STIL, ZNF592, RNF44, CYP51A1, PIERCE1, RGS16, SCLT1, C1D, SIRAL2, CHD9, SSH2, PPP6R2, WDR37, MFSD8, PHLPP1, ALKBH3,
CHFR, HMGB1, DUSP8, RBM17, FAU, TPRG1, STRADA, NPB, ARHGEF12, RGMA, RPS3A, KIF2C, RNF32, SHMT2, SMPD3, SNF8, PRUNE2, DHX40, AKAP12, FRAS1, ENHO, FAM168A, PRPF8, MASTL, OBSL1,
SEMA3A, PPP1R12C, KLHDC4, PDCD6, DDIAS, NUDCD1, HSPA9, RNF4, KCNT2, PURG, TUBA1C, NDUFC1, DGAT1, SNX1, CNBP, TPM3, GOLT1B, STEAP3, FKBP4, AP3M1, PLPPR5, MAP2K1, TSLIG1, WRN, NDUFV1,
RRP1, NHERF2, SLC35A1, SH3GLB1, ALDH3A2, DYDC1, SHOX2, ZHX1-C8orf76, CDK11A, TRIM65, TXNL4A, SLC25A20, CA11, LILRB3, SRGAP3, TGFB1I1, LMBR1, MELTF, SRP9, PDZD7, PALM, DGKE, PRTFDC1, ACACA, PIK3C2B,
HSD17B11, POLE, CLDN11, ROM1, CDH22, AKAP13, EPS15, SMG9, GALM, FAM219A, TRIM25, RBM33, CUEDC1, ODAD3, COMMD4, FEM1B, C2CD3, PTCD1, TCP1, CABYR, PSD, KCNJ12, HSD17B7, MTCH2, PAWR,
SLC35B4, PC, CSRNP2, WWOX, PSMA3, RNF138, AKAP19, GPR6, SIAH1, ZSCAN32, HNRNPL, STAP2, PLS1, INO80B-WBP1, HSF4, TLE2, DENND3, SSU72, EIF1B, CFAP45, ZNF263, FARSB, LNX2, AGAP3, TAF9,
PTDSS1, ABCC5, SLC9A1, CNTNAP2, FBXW7, MFAP3L, MTFR1L, CPEB1, XRCC5, MRPL44, FAM216A, GATD3B, TRAPPC3L, PDLIM2, TSEN34, PHKG2, POLR3A, KCNK5, SUCNR1, DDX24, ITPKA, OTUD7A, CUL3, PRDX2, UFL1,
AKAP11, STPG1, DLST, NFU1, C19orf47, STUM, METTL21A, FBXO36, POLR3B, UGCG, ZNF282, IPO5, CNOT10, UXS1, CCDC159, TCF3, FARS2, KIFC3, RBM4B, ST6GALNAC2, YWHAE, ZDHHC7, PLEKHA3, TAF3, MFSD2B,
CKAP5, CACYBP, MGST3, SNAP23, DENND4C, POLA2, STK25, SOX6, ZDHHC11, DOCK2, POLR1H, TPST2, KCTD1, TBC1D31, KRT15, FARSA, MED16, SPATS1, POC5, HDAC6, CASP9, ATG12, BRAF, FGL1, FRMD8,
MTG1, TSTD2, COXFA4L2, CHD8, FBXL7, NISCH, CTU2, ABHD11, SEZ6, HEATR5A, NUDT4B, CEP131, PABPC1, SESN1, OTUB1, PRKAB2, ORC4, METTL25B, HK3, CASD1, L3MBTL1, BORCS5, HOXC13, PITPNC1, JMJD8,
FBXO46, SAMD8, LOXL3, CLPTM1, PEX12, FAM240B, POM121C, PRDM10, SETD6, RPL26L1, TLL2, DDB1, TVP23B, GTF3C3, NIT2, MRNIP, ZNF334, ZIM2, EPHA2, IL5RA, ZNF692, ZBBX, PTP4A1, ARHGDIA, GPER1,
MFAP2, FLVCR1, LYSMD1, PCDH15, WDR25, BCL2L11, PIGG, CIMIP6, FGFR2, MEGF8, TRIP12, STARD10, LINGO1, STK36, DAP, PRKRIP1, IRF1, SSRP1, HSD17B14, TSR1, KLHL23, DAB1, TRAM1, PEX5, ZFTRAF1,
NBPF12, NPC1L1, RABGGTA, ZCCHC18, SNRPE, STXBP3, VANGL2, FAM76A, CDC23, MED4, MISO1, FAM89A, ACVR1, TRAPPC5, SEC22B, CDC42EP3, PBX3, GNPTG, INHA, ZBTB35, LSM1, ASPSCR1, LIX1, TMEM143, PAK4,
ZBTB40, SAR1A, FANK1, ABCB8, METTL9, RNASEH2A, TMEM11, SURF2, HAND1, RAB4B, ANXA11, PLXNA2, SARDH, GIP, ZNF274, MAMDC2, PPP1R8, KHNYN, PPP1R15A, TP53INP2, CUTA, SATB2, G6PD, KCTD17, PHLDA1,
TNFRSF19, FIZ1, AP1G1, ZFYVE9, RCC2, TTC23, NDEL1, ADAMTS20, SLC25A11, VSIG10L, ELOF1, TNS1, LCORL, PPAN, NHLRC3, ERGIC2, ATG4B, FAM222A, PSMF1, CELSR2, SMAD6, TRAJ26, C2, CPLANE1, TRAJ50,
NTAN1, HNRNPA0, PRKN, THRAP3, KIF21B, SMDT1, TAF1C, TNFAIP8, AP2A2, ERO1B, TATDN3, RTL5, NT5C, MAGOH, DST, PPM1E, RNASEH2C, ZNF23, WAC, PLOD2, ATP6V1A, ADAP1, MMS19, ACYP2, PAN3,
IMMP2L, TJP2, VAPB, DIXDC1, YIPF2, C1QTNF6, GNPDA1, CGRRF1, ACO2, FOXO6, MTERF1, C19orf53, RANBP17, SPRYD4, PDCD2L, FCGRT, ZNF491, ISCA1, CDC6, SFTA2, PCBP3, ADCYAP1R1, TMEM45A, LSM14B, RPL36A,
ZNF219, KBTBD6, MCM4, HOMEZ, ATG5, MIB1, SLX9, CRY2, ZDHHC21, AK3, GMFB, ASPH, SLC25A44, C8orf82, SGK2, HNRNPH3, SYNCRIP, SEMA3F, CHD7, RCHY1, YWHAB, LEMD3, POGLUT1, PTBP2, PTK2B,
BMP2K, MAP1A, IQCC, MTERF3, C18orf21, BTRC, EEPD1, PSMC4, DNAJC5, CLUH, AP1M1, PRPSAP1, ZNF223, GEMIN6, NPRL2, OSCAR, ZNF529, POLR2C, DESI2, CDT1, MICU2, DPH5, ECD, ETV5, CPSF1,
CTNND2, JMJD4, PROX1, CCBE1, SYN1, RAB1A, HSBP1, TSLIG3C, HTRA2, NEK9, YKT6, ZNF395, TRIM37, CTDP1, FMO4, USP8, CCDC184, SLC2A8, VPS53, NFIA, CORO1B, FSD1, THOP1, ZC3H6, SLC6A9,
ZW10, IQSEC1, ZHX1, ABRAXAS2, PTRH2, PNP, UBE2O, TRBV6-7, FAM240C, TSFM, AEN, IDI1, TAFA2, RICTOR, USP30, NPHP4, BIRC5, MRPL34, PTPRO, RBM23, SMC1B, PTRHD1, COA3, C19orf44, PBX1,
SARAF, NTNG2, SLC35F2, SIGIRR, CACUL1, KBTBD8, SFRP1, SLC9D1, RAB39A, BMS1, AHCYL2, RPS2, WDR43, BUD31, ZNF639, HSDL1, ZNF398, STC2, NGFR, DEDD2, CLCN6, TARS1, B4GALT7, NBN, CTDNEP1,
FCHO1, WDR75, ZNF18, PSAP, BAX, H1-4, GJC2, NCBP3, IFT38, CEP112, TMED8, ACADSB, ABCA7, ACP3, ENPP2, RPL36A-HNRNPH2, CDC34, PPOX, AMOTL2, BRAP, ZSCAN26, U2AF2, MAPRE3, CISD3, FLII,
RHBDD1, CCZ1, TRBV6-8, SLC9B1, CCND1, RBM25, ZNF70, TRIM36, POLR2H, ZSCAN2, CLSTN3, CCAR2, PACS1, SNRK, CCDC125, ETNK2, S100A4, USPL1, ATOH8, IL6ST, OSBPL6, UBL4A, ARV1, RPH3AL, BTBD8,
KCTD18, LETM1, NELFCD, BARD1, ZNRF1, DCK, FAIM2, ISLR2, FAM3C, CREBRF, GPD2, MTF1, PKIG, ATP5MC2, TRIM27, PAG1, PRPF38B, ZNF585B, SPAG4, INTS15, GLIPR1L1, RNF217, MED12L, PPP1R14B, NABP1,
C8orf44, SF3A3, BECN1, RFK, FABP3, PACSIN2, MRPS27, CFAP418, EDRF1, VAX2, DNM3, AFF4, NRG1, ZNF750, TBL2, RXRA, SCN8A, NANOS1, CDH12, ZCCHC4, HSP90AB1, TMC2, THOC5, DBP, ANKRD65,
IQCB1, SLC44A1, SLC66A3, RPL12, SLC6A15, RPS26, PDIA5, UPK3BL1, ZNF761, VSTM4, ADPRM, GNS, CDYL, FGF8, MED9, MSMP, FGFR4, SLC7A2, TRMT2A, TNRC18, BCL2L1, UBXN2A, TOP3B, LIMA1, SUDS3,
MGME1, WNT3, SCAMP4, TAF1D, SNX3, PTPN1, ZFP91-CNTF, DIPK1A, MAZ, ZNRD2, FAM13A, ATP6V0E1, DGKI, VMP1, CBLN3, TMEM145, UNG, IPO4, SYBU, RNF185, GON4L, GSTM1, TICAM2, WDFY2, APEH,
SHISAL2A, DPP3, PSMB6, PDGFD, PLP2, LLPH, UBE2J1, PPP2R1A, PPRC1, MAN2A2, TTK, UCN, RPL10A, ZNRF3, FHL2, YARS1, SEMA6B, CTU1, TMEM127, CEP164, C14orf93, ABAT, CARM1, PYURF, PPP1R13L,
PYGM, TPD52, CRABP2, ARNT, PPP1R11, DRC4, TNKS2, ZNG1C, UBR3, USP5, PDGFC, RUFY2, ACLY, KLC2, RPS16, RPL29, PMEPA1, TOX3, ZFPM1, PIGC, HOXD9, NAT9, SHOC2, NUDT1, TMTC3,
CUL1, ARL1, SMG8, PAFAH1B3, SRSF2, ITPK1, CLDN12, MAP4K1, ZNF319, PALS1, CHAF1A, PTEN, KATNA1, VARS2, ELOC, PDLIM5, MAP3K12, C3orf70, CYP2W1, ELP3, TMEM135, DCLK1, SLC25A35, MAP4K2, EFCAB13,
RAB21, GATC, TCEA2, S100A13, SPATA9, CAPNS1, ETS1, KIAA0513, HLA-DMA, DLEC1, SNCAIP, KATNIP, RAB5A, MATN2, FBXO4, YLPM1, SPATA24, TRAF3IP2, MAP6D1, CS, CDK2AP2, MIF, ZNF771, UBE2E2, CBFA2T3,
NUDCD3, TMEM141, RIC8B, DNLZ, MAD1L1, TSC22D2, ANKRD10, ZNF354B, MED23, AHSA1, SLC26A2, USP45, UBFD1, IKZF5, ZNF329, SYF2, OVCA2, FAM53C, GJD4, CACFD1, CHGB, CACNA1B, PSMA6, OMA1, GDPD1,
SLC39A6, LIPE, PRKAR2A, TCOF1, ACAD9, AMFR, LMBR1L, LETMD1, TRGV9, LRRC8A, TIPRL, FBXL2, MYLIP, FGD6, MYO5A, U2AF1L4, LAMA4, ACTN4, VLDLR, SRR, LAMTOR2, RAB23, PNRC1, PLA2G6, MAST4,
ACER2, RFESD, GLIPR2, WFIKKN2, FBXO48, WIZ, PDCD11, RAP1B, IPPK, GAB2, CAPRIN1, ABCD1, TMEM60, ZNF549, GPD1L, SKIDA1, PSMD1, EPB41, WFDC3, MAU2, SALL1, MYH9, FBXL6, NRSN1, GCNT1,
SUPT4H1, CDIPT, STX1A, TIGD4, FRA10AC1, ILF3, KRAS, NAGS, BAG3, AK2, CYB5D1, CITED2, SPRING, CERT1, RAPGEF1, CX3CL1, NCOA1, TUSC1, EP400, TBC1D12, DENR, PEG3, GARNL3, LRWD1, AKAP1,
CAMK2N1, LGI1, DAGLA, GCH1, TBX18, OSBPL3, EIPR1, WTAP, TTC14, ROMO1, LMBRD1, TOMM20L, ERC1, SLC7A5, TCTN3, MITF, CNOT6, RANBP6, RLF, STX4, NUDT19, FRS3, ARHGAP24, NBEA, RAD17,
PLXNC1, ZNF440, CALM1, MED15, VTCN1, VPS26C, WDFY4, NECAB3, ACOT11, YPEL3, STK33, MRPS2, ELAC2, SMPD1, AMACR, POLL, DHRS11, RBFOX2, ARID2, MTMR10, HSPE1, RB1CC1, DENND6B, ACP6, RIMS4,
MGRN1, JAKMIP2, CALM3, CAPN14, KLHL21, SNRPB2, RMND1, LRRC8B, NDUFS1, FLRT1, NEFM, MFSD6, AVL9, ANXA5, SMYD3, NDST2, PRAG1, PPP4R4, RHOT1, ABCB10, B4GALT5, MYL12A, C12orf57, TMEM237, ZNF331,
SMARCD3, MTRF1L, C1orf159, ENTR1, NAALADL2, PAMR1, DGKH, SLCO3A1, FSTL3, NAA60, TRIM47, DLEU1, TMEM208, STEAP1B, SART1, MAML3, TBL1X, PCDH1, SNX4, PTK6, TTC9C, FNDC3A, ZNF195, POLR1G, SF3B1,
ARHGAP28, MAP2, PLXND1, TAOK3, PTPRN2, STX16-NPEPL1, PLSCR4, NEURL1B, PSMD8, NAA50, NELL2, INO80, FRAT2, ZNF696, DOLK, TBL1XR1, FOXRED2, KPNA1, OTUB2, GDF15, RAVER2, CCDC47, CALR3, MAP3K13, DOCK11,
RPS20, CMPK1, FKBP8, SPIDR, GRIK2, FBXO15, PEX11A, PHF23, MIDN, PRKCI, RASGRF1, BBS1, VMAC, ZNF280C, NMT1, CANT1, KCNB1, FLT3LG, ATP1A1, CHST8, NRP1, MTCP1, DDX19B, PDE8A, ZNF283,
MRPS34, KIF18A, FAM53B, TOM1, TMEM8B, ZNF721, TMEM223, ADAM19, SDCCAG8, PXMP2, SATB1, KPNA5, DLGAP2, RPL22, GIN1, VIPAS39, WDR59, GNAI3, IFT74, DNAJB12, CCT6B, USP53, ZNF787, DUSP7, CRHR2,
HDGF, MRM2, CARINH, TBC1D25, HES1, RHOF, DISC1, SPATA2L, SOX5, COPS4, TPR, PRDM16, MACO1, RPLP1, BIRC7, SGO2, TOR1A, SUPT7L, PRPF40B, GXYLT1, YTHDF1, SERINC3, NCAPG, RMI1, SLC35A4,
SRRM5, UBR7, TRAJ21, SBK1, FAM177A1, OBSCN-AS1, EME2, LIAT1, XPNPEP1, LIN54, ZNF672, ZMAT1, PGAM5, RAB2A, SMIM12, SYNPO2, UBE2F-SCLY, SPOUT1, SHB, BTK, UCHL1, TRAF2, ABHD12, ATP6V0B, DOCK3,
KMT5A, ACER3, PDPR, CDC42EP4, CASP6, MACROD2, APBB2, MKNK2, FBXO10, PIK3AP1, SETDB1, TRAJ25, EBF1, IMPDH1, MTA2, C8G, HMGXB3, TUBA1B, CIMIP5, STX10, MAP2K4, CDC50A, NFAT5, VAV3, CADPS,
ORMDL1, SPATA20, PPIL4, ZNF24, PHPT1, FRG1, COPS7B, LARP4B, CPT1A, ZNF785, PRMT5, CTSF, TAF1, PLPP5, HYAL3, ING1, PLGRKT, SMUG1, ZNF880, SYT14, KIAA1958, CARD10, HJV, GPAM, KYAT3,
SMYD4, BRD9, IWS1, SLC6A19, PXN, ZNF286A, DGAT2, ITGA6, CHCHD6, TERF2, GPSM2, ADGRV1, EXTL2, POR, NID2, MRPL55, FAM204A, NSL1, SLC5A10, VPS13D, TPPP3, PHF14, NKAP, NME6, MRPL20,
PER3, GID8, RGP1, ANKH, FAM161A, DIAPH1, NSMF, SLC10A4, ADAT2, RRM2, METTL23, VCPKMT, RPS8, ZFP91, C1orf105, RXRG, RBBP4, PSMB3, NHERF1, STRA6, PLCD4, UTP23, OXTR, GHDC, HCFC2,
HSPA6, PDS5B, DNM1L, PTCH1, CCDC88B, DCLK2, CNTNAP1, POLRMT, BICC1, YTHDF2, TRIM35, SIRT2, FEV, ATAD2B, BICD1, ESYT1, ZSWIM2, ATP1B3, GNPTAB, FBXW11, DCXR, EXT1, SCMH1, ASAP1, TPGS1,
CLSTN2, SVOPL, DBX1, CSNK1G2, FRMD6, ENPP3, SNX15, PDF, PRCD, PTDSS2, BAP18, ZNF335, ZNF638, ST7L, DHX8, PRPF18, TFEB, COQ9, LRRC59, UAP1, BLTP3A, HMGA1, TOM1L1, ACBD4, SLC35E2B,
TRIB1, TP73, R3HDM2, ARHGAP4, MTRFR, PITPNM3, CELF3, AMOTL1, SLC3A2, ANKRD13B, B3GNT9, NACAD, ZBTB1, PCID2, GNAI2, MAST2, ERI1, LRRC43, TBKBP1, NMNAT1, ESRRG, PARN, ADSS2, PRKACB, ZNF768,
GRIP1, BCAS3, ATP9B, MOV10L1, THAP1, ICA1L, TGDS, SLC4A2, OAT, AIMP2, PCBP4, SIPA1L1, NRN1L, EHMT2, ZCCHC17, CBX8, AGTRAP, FMC1, POLR2I, GLT8D2, PHYH, WDR83, ACTR1A, MPC1, EXD1,
MAP1B, ZNF780B, TFDP2, GARRE1, HNRNPH1, GAMT, CRK, DENND4B, FNIP1, GIT1, MICALL2, LBR, EXD2, DAZAP2, TLE6, VEZF1, SLC25A40, C8orf58, PIPOX, PIGH, EML6, CEP120, PPME1, NBPF1, CPNE2,
FKBP2, POLR1D, SECISBP2, TDRP, C4orf46, PUM2, SREBF2, SLC1A7, ORC1, TSPAN33, ELOVL2, SLC25A23, RBM48, CCNL1, CYTH3, MRPL40, ARFGEF1, SAMD13, ITCH, STC1, ANKRD11, MEN1, GPR107, USP19, H6PD,
ATP2B1, PIM3, BMAL2, SAMHD1, MYOD1, ZNF589, POMGNT2, IL34, SPACA9, ATOSA, SUFU, SCOC, ATP5F1A, CEP78, ZNF41, RELT, PLEKHF2, DXO, RPS6KA1, FUT8, HNRNPK, SPATA17, PDE7A, SURF1, MCPH1,
GABBR2, BPGM, CAP1, ATP6V1B2, TSLIG3B, GLB1L, TIAM2, WSB1, MAP9, ZFP62, NAA80, ZNF566, RPTOR, NUSAP1, DNAH2, SLAIN2, RAD9A, CDCA5, TOP3A, FASTKD1, G2E3, CPS1, CRTC1, USP49, WDPCP,
TOR1B, APLP2, SSBP4, MINK1, ATPAF2, MXRA7, ZC2HC1A, CDH24, ZMYND12, CZIB, MPV17, CPNE5, ATP1B1, EPCAM, RPUSD2, RUSC1, SRSF1, VPS13C, SPRYD7, CCNI2, TRMU, ADK, RASL11B, GFM1, UBAC1,
TLX3, GOT2, RIOK3, RHOT2, GAS2L1, FAM229B, SGK1, NEU1, SPPL3, E2F6, RAPGEFL1, VCF1, AACS, TOX, SPACA6, NELL1, CLIP3, ZBTB12, GPC1, TMEM14B, ETFDH, SPATA12, AK6, ITGAV, HDAC7,
LGR5, ASB3, NDUFV3, RCE1, DAXX, SENP5, CSKMT, ARIH2, RTF2, TBC1D1, LGALS1, BRD1, CNOT12, HIPK3, LINC02898, CCDC122, MCUB, ZNF730, AADAT, SNRPB, CCNO, UPK3B, RPL17-C18orf32, ZNF239, NDUFA3,
C6orf62, CHRNA7, P2RY6, TBCD, EPB41L2, IDH1, BMF, RAD51C, ARPC4-TTLL3, HP1BP3, USP3, FAM43A, ADAMTSL5, BCAS4, SRSF11, NR4A1, CHD2, LRRC32, POFUT3, FAM47E, LY6K, AAGAB, CMTM7, ARFRP1, GRB2,
PPM1N, TMEM63C, AAMDC, CXXC1, EPB41L3, AZI2, NCOA2, MBLAC2, NACC1, GFPT1, ZNF570, CPPED1, SMS, WDR70, EHMT1, BIRC6, LMF1, NFIB, OR8B8, SPRED2, NPRL3, SMCR8, PXK, PPCDC, NEIL2,
DIDO1, ZNF674, PEAR1, CARTPT, TRBV6-6, UBE2G2, BRF1, PDE12, ICA1, CNOT6L, LHFPL4, B4GALT1, NOL11, MTMR4, PPIL2, CREB5, SEC61A2, DNHD1, ZNF547, LINS1, PSMA7, CMTR1, EFEMP2, ANO10, AQP10,
METTL3, TLNRD1, CAPN5, PEX11B, ZNF281, CEP43, NRF1, OTUD4, TBC1D9B, SRPRA, MID1IP1, ADAMTS18, PTCH2, ZNF526, STOML1, ANAPC5, CIZ1, TBX2, ACVR1B, ACADVL, AKAP8L, MTUS1, NAGA, KATNAL2, GON7,
FAM220A, GPN3, PRMT9, PIGQ, ADRM1, PLEKHM1, ZNF568, GPBP1L1, MRPS26, DYDC2, NFATC4, PARK7, POMT1, ADRA1D, SPATS2L, RSF1, TTYH3, FUBP3, AKIRIN1, ILK, NR2F6, CDC42SE1, GAS6, CEP170, TMEM119,
CDK17, MAST1, GNB5, KIF20A, TERF1, H2BC4, HAGHL, EPN1, PIM2, ARHGAP19, AHSA2P, SLC22A11, ADGRE3, COL1A2, ILKAP, CLK1, AKR1B1, TLR7, TTC8, PGS1, METAP1D, SPINK4, GUSB, SPECC1, PTMS,
KCMF1, HAUS8, RAB40C, ZC3H3, ZNF79, CFAP97, PPP1R2, INTS10, TOM1L2, VPS25, MAPK1IP1L, ZNF667, ARAP1, ALDOC, TEF, HINT1, IER5, EVI5L, TSPAN15, SLC25A12, ZNF324, GRM8, AFAP1L1, STON1, FAM171A2,
PIM1, MRPL9, EXOSC2, ZNF554, RGS14, UBTD1, ST7, BAHCC1, MLXIP, SNX17, SIRT6, ARID3B, SLC19A2, TAF1B, LRRC4C, C20orf141, UBE2D4, ITGB3, PGM1, CLPP, MADCAM1, AQP11, HYAL2, SDHB, U2SURP,
STK16, KCNA2, ANKLE2, MSL1, LFNG, SPTBN1, RALGPS1, SPCS1, CSNK1E, SLIT3, ROCK2, RTL8C, TCP11L1, BCAR1, LYRM4, ANKRD55, RGS19, L3MBTL2, ADCY9, FAR1, LPIN2, ZFPL1, ENPP1, VOPP1, TRAF7,
ACSF2, ODR4, SEC13, SLC30A6, TMED2, DHX35, SLC12A8, LRP3, S100A1, EIF2B2, PHAF1, UCHL5, IDH3A, SUN3, HYPK, PTOV1, ABHD14A, ALDOA, APTX, SLC37A3, BUD23, CCAR1, RAB14, EDF1, ZNF8,
MEF2A, C7orf33, EIF4A1, MRPL36, SND1, PDE2A, ZFHX2, HILPDA, PELI1, LOC730098, STAG2, FADS1, BOLA1, ACTR3C, CDCA8, IQCH, TIMM8B, CLMB, KXD1, LIN37, GCN1, CGGBP1, STRADB, GNAS, TSPAN18,
SLC60A2, NUP50, CIP2A, DNAJB9, DERPC, ASXL1, RAB6B, ATG9B, ARNT2, NOL4, TIMP2, CA12, SAFB2, SPIN1, PLEKHA1, FAM149B1, AP3B1, RRP9, TSR3, EHHADH, H2AC11, SPSB2, ADAM17, PEX11G, CSNK1G3,
CAPS2, SMIM20, PREX1, ING4, CCT8, ARF1, MAP1LC3B, RER1, RTN4, GNL3, PKD1, ZNF714, ANKRD52, MIGA1, STON2, RALGDS, ASDURF, UHMK1, ZNF304, KHDC1, LDLR, ATE1, SUN1, PKP3, BLZF1,
PMPCA, DYNC2H1, ZNF302, TBX4, PDE5A, NUMBL, PRKAA1, P3R3URF, MAPT, VPS37A, SLC17A9, TRMT1, ZBTB18, HOOK2, GDF6, EIF2B5, HACD2, ASAP2, HERC3, PIEZO1, PRR11, FASTK, CCDC142, HGF, SRRM4,
CCZ1B, ANKRD50, ADNP, NKTR, ACTR3, CHPT1, MYADM, DCAF11, EXOC2, CENPM, NOL8, LBX2, EIF4E1B, PCDH10, CTCF, SEC23IP, AAMP, TBC1D30, MYSM1, ATG7, PAQR3, ZNF10, TTI2, KNSTRN, BTBD1,
USB1, SNX27, TRNT1, FAM124A, PITRM1, MEX3A, HCN3, ANKRD54, LRRC23, SELENOH, PHB1, LZIC, NOC3L, NKIRAS2, CDKL1, C2CD4C, SMG5, TMCC3, WWC2, PRPF38A, GBA2, ABRAXAS1, KIF6, ARHGAP10, GGA2,
ATP5PB, TRIB2, SNX6, USHBP1, RAB11FIP2, ITM2C, B3GNT4, PPA1, MAGI1, TRIAP1, COL25A1, CDKN1B, TRIM33, ZNF449, ABHD6, PPIB, GTF2F1, H3C1, MNT, PAK2, ZNF233, RBSN, CFAP73, GPR3, LIG1,
SH2D4B, ARHGAP32, SYNE4, IFRD1, XXYLT1, ATXN2, PPP5D1P, RUFY3, GPR4, BCAT2, RUNX3, HYOU1, ASCC3, NSUN3, GSDME, RAB3IP, SMIM10L1, SPEN, NUP85, CDV3, MTDH, BAZ2A, PCGF1, DAG1, LRRC37A3,
FAM50A, GART, NFIC, NUDT13, KCTD15, AK5, PTPN12, CHMP3, GNB4, PROSER1, DCAF15, ACOX1, GPATCH2, C7orf57, ERMARD, LGALSL, GMDS, ZNF555, EFCAB14, TRIQK, NUTF2, HDGFL2, ITGB5, CNTN4, TRAJ13,
KAZALD1, CTH, TMED4, CCNC, PROKR1, ABCC4, IFI27L1, NOM1, YWHAG, LCN8, GPR146, TMEM126A, OLFM3, TP53I3, LIN7A, ERP44, TMEM63B, KIF16B, CSF3R, EEF1E1, DVL1, TTLL5, P2RY12, SCAND1, UBR1,
NSUN6, EHD4, RTKN, GCC1, PTPN13, ZFP64, SEL1L2, YTHDC1, COX16, PBX2, ANXA6, TATDN2, TBL3, OTOP3, XKR9, DIABLO, ZNF521, C17orf75, FAM89B, RPS24, CTNND1, ZSCAN9, VASP, LYSMD4, PMS1,
ELOA, LCOR, RBM19, HIRIP3, MYRIP, CUL5, GPHRB, CAMTA1, ZC3H18, IGF2BP1, AGBL4, GYG1, TIMM29, SPR, ATP10D, DLAT, SLU7, SNAPC3, SLC38A9, TMCO6, ZBTB41, BMP1, YWHAQ, ZNF736, GPM6A,
PHB2, NCAM1, NRSN2, PELP1, UMAD1, MRPL18, SF3B2, PPIE, ADAM32, PEMT, TREX2, FGF9, MREG, ANKRD24, HARS1, UBOX5, MAD2L2, PRKCSH, MFSD12, ERG28, TMEM79, KCNIP2, ARHGEF18, LRIG2, AQP2,
SNX22, MCM6, SAMD10, HLTF, RALBP1, KIAA1143, ZNF26, RPS15, PKN1, CCDC14, GPATCH8, POPDC2, ELN, CRAMP1, FYN, XTBD1, TTC32, MARCHF10, LPXN, DZIP3, XPNPEP3, SHLD1, EEF1E1-BLOC1S5, TYW1B, ZSWIM8,
CDH7, UBE3D, ALDH1B1, GNB1L, RIPOR1, SCLY, ZNF221, PHF19, NUP188, ITGB3BP, GMPPB, RASGRP2, ANKRD36B, EXTL3, KCNH2, C3orf80, ZNF225, TTC33, SGPP1, ATXN2L, DPP7, B3GALT6, DKC1, RAB30, CCDC57,
CYB561, CHUK, USP4, GDF11, PRIM2, SS18L2, MACF1, FAM110B, SHC2, CEP89, CPLX1, CHMP1B, ANAPC11, ZNF623, HSPD1, ZNF346, SLC8A2, CDC25C, ST20, ANXA2, CCDC40, NHLRC4, MATCAP2, ACTR8, DSN1,
MAML1, DCPH1, JCAD, FBLN1, TNNT1, NDFIP2, SMOC1, SLC25A15, CLTC, ADISSP, ANO3, RDH11, CAPN15, JOSD1, MCF2L, PRAME, ANAPC4, ALG5, TBC1D5, ING5, NR2C1, ASH1L, PTPN18, TOR3A, BRSK1,
ARPC4, DHCR24, MTNAP1, FTSJ1, MISP3, VAMP2, PNMA8B, ATP11A, TP53BP1, SH2B1, UGDH, DEXI, CEP57L1, WIPI1, COX6C, CFAP99, HNRNPUL2, RPRD2, LRFN4, SYNGR4, MCCC2, LRMDA, NIBAN3, EIF1, KATNBL1,
CRCP, RBM3, SLC39A11, PIP4P1, GOLGA8A, CFAP61, MCM2, NOC2L, NFKBIL1, TMCC2, TRMT1L, NAPEPLD, SYNE2, TMEM101, LSM7, MKRN2, SIX2, SLC11A2, PDE4D, PIGB, TNRC6C, GSK3A, SSTR3, LPCAT2, DCAKD,
EIF1AD, DENND5B, DNM1, CEP135, TMEM167B, NSG2, LRRC63, TLE3, CSNK2B, SESN3, FLAD1, SKIL, RPL22L1, PPEF1, HDAC9, EIF3D, GRK6, GAN, DENND11, OTUD3, TRIO, FBXL9P, SREBF1, ZDHHC1, MAP2K6,
COX11, ZNF318, SLC39A14, SLC39A8, UIMC1, EEF2K, CSTF2, USP13, RGS9, RNF103, SERPING1, CRMP1, SLC26A6, PLA2G12A, SAP30L, CXXC4, COPS8, PIMREG, DNTTIP2, ELAPOR2, LPGAT1, NDUFA10, USP41P, LARP4, UBP1,
RNF38, SDHAF3, AHI1, ELOVL1, MAPK8IP1, CIMIP2C, CDK3, ZC3H4, PGK1, HPRT1, GAPDH, AJAP1, GTF2IRD1, PCDHGC3, TFPT, IER2, DCAF6, GRWD1, AMDHD2, UBA1, KIAA1217, WWC1, PAM16, PRXL2A, SMCO4,
SH2B3, EEF1B2, KYAT1, CNOT3, ZNF385A, NSMCE4A, PRCP, MDN1, FSBP, TTC31, PHYHIPL, KIF17, EYA3, KLF7, MORF4L1, TBCCD1, TERT, COL7A1, ZNF805, CUEDC2, MRPS30, DDX42, AARS2, AOPEP, TP53I11,
DNMT3A, RNF25, DIP2B, NNT, CMSS1, CCDC85C, LTO1, RGS3, ENY2, NBEAL1, PDS5A, TMEM147, CASZ1, COL6A2, PPP3CC, AKT3, PKIB, SLC5A6, MGLL, ST18, PMS2, CNBD2, DUS1L, BRD2, TAF11,
TGS1, TMUB2, ZNF594, TBC1D7, PISD, NUDT18, MRPL22, WARS1, ZZZ3, ARHGAP21, KCNAB2, COL19A1, ZNF155, B3GNT2, AP1S1, RCC1, NFS1, PDIA4, RPL27A, COX8A, WNT2B, ATRN, UAP1L1, CHP1, SLC35E1,
WRAP53, KCNQ2, GNAZ, IRF2, CCDC69, SLC30A7, USP54, GMPR, NUMA1, QSOX2, RPA2, HSD17B8, PTPRH, RAD9B, S100PBP, FBRS, SYCE2, MFHAS1, CRELD2, SMPD2, LONP2, RPP21, DDX47, ANKRD18A, HEMK1,
COL14A1, SLC50A1, EIF6, DMAP1, C16orf86, MYO19, DNMBP, ZNF106, RETREG1, P3R3URF-PIK3R3, GPS2, PRKD3, STOM, APOC3, OAZ2, ARHGAP44, CLU, DYNLT2, CREBL2, THAP12, TLN2, SLC22A4, DCAF16, BLTP1, KLHL27,
MYO1C, DYNC2I1, PAIP1, PNPT1, MTF2, NETO1, NR2F1, CAMLG, SPDL1, KLHL11, SPMAP2L, MIOS, RNF214, REPS1, ULK2, CISH, PRKCH, SEC61A1, NSA2, MS4A3, CTNNBL1, CENPV, GBX2, ARPIN, TSPAN17,
LIN9, ACTR1B, DRG2, GBA1, C1GALT1, NFKBIB, KIAA1549, ASF1A, PDZD9, EXOC7, WRAP73, PYCR2, TMEM70, CDH19, PAIP2B, TAF12, ZNF184, ZNF627, DCTN1, GPX4, STMN4, CHURC1-FNTB, SORCS1, CEP76, CXorf38,
VEGFA, ARHGAP12, PSMG4, TBC1D13, PNMA1, IER5L, MYO18A, ZNF444, NOL3, WDR54, INTS12, ABCA12, CD68, TNIP2, HMOX2, TM9SF3, COMT, PAIP2, SLC35A3, ADAMTS2, CACNA1D, DYNLL1, SENP8, SMU1, ANKRD34A,
RFXANK, UBE3A, RNF114, NUCB2, EIF4B, TBCEL, TDRKH, ZNF25, HEY1, SEC23A, FMO1, CCDC61, PARP3, TBC1D16, CSMD3, ZNF517, ELK1, ARB2A, SLC1A3, COX10, MYDGF, REXO5, CABLES1, CCP110, GCFC2,
UBE2E1, TIMM22
